# fatty acid catabolic process

Organism: Saccharomyces cerevisiae S288C
Source: Gene Ontology annotations
Aspect: biological process
Evidence codes: IBA biological aspect of ancestor; IDA direct assay; IEA electronic annotation

The chemical reactions and pathways resulting in the breakdown of a fatty acid, any of the aliphatic monocarboxylic acids that can be liberated by hydrolysis from naturally occurring fats and oils. Fatty acids are predominantly straight-chain acids of 4 to 24 carbon atoms, which may be saturated or unsaturated; branched fatty acids and hydroxy fatty acids also occur, and very long chain acids of over 30 carbons are found in waxes.

Genes annotated directly (3):
- PAH1 (phosphatidate phosphatase PAH1): involved in, IBA
- SPS19 (2,4-dienoyl-CoA reductase (NADPH)): involved in, IDA PMID:9268358; IEA
- TES1 (palmitoyl-CoA hydrolase): involved in, IBA

Further genes annotated to more specific terms (24):
- AIM45 (Aim45p)
- PDH1 (putative 2-methylcitrate dehydratase)
- PXA2 (ATP-binding cassette long-chain fatty acid transporter PXA2)
- MGL2 (putative carboxylic ester hydrolase)
- YHR140W (uncharacterized protein)
- PXP1 (putative indolepyruvate decarboxylase family protein)
- POX1 (acyl-CoA oxidase)
- IDP3 (isocitrate dehydrogenase (NADP(+)) IDP3)
- YJR154W (uncharacterized protein)
- MPO1 (2-hydroxy-palmitic acid dioxygenase MPO1)
- FOX2 (bifunctional hydroxyacyl-CoA dehydrogenase/enoyl-CoA hydratase FOX2)
- ECI1 (dodecenoyl-CoA isomerase)
- ANT1 (Ant1p)
- EHT1 (medium-chain fatty acid ethyl ester synthase/esterase)
- PXA1 (ATP-binding cassette long-chain fatty acid transporter PXA1)
- DCI1 (putative dodecenoyl-CoA isomerase DCI1)
- EEB1 (medium-chain fatty acid ethyl ester synthase/esterase)
- BIO1
- ICL2 (methylisocitrate lyase ICL2)
- FAA2 (medium-chain fatty acid-CoA ligase FAA2)
- MDH3 (malate dehydrogenase MDH3)
- CIR1 (Cir1p)
- POT1 (acetyl-CoA C-acyltransferase)
- CIT3 (citrate (Si)-synthase CIT3)

Identifier: GO:0009062
Synonyms: fatty acid breakdown; fatty acid catabolism; fatty acid degradation
Parent terms: is a fatty acid metabolic process; is a lipid catabolic process; is a monocarboxylic acid catabolic process
Child terms with annotated genes: fatty acid alpha-oxidation (4); fatty acid beta-oxidation (14); short-chain fatty acid catabolic process (3); long-chain fatty acid catabolic process (3); very long-chain fatty acid catabolic process (3); medium-chain fatty acid catabolic process (3)
